Organism: Rattus norvegicus
Source: Gene Ontology annotations
Aspect: biological process
Evidence codes: ISO sequence orthology

Genes annotated directly (1):
- Pik3c2a (phosphatidylinositol-4-phosphate 3-kinase, catalytic subunit type 2 alpha): acts upstream of or within, ISO

Further genes annotated to more specific terms (1):
Slc30a1

GO term: negative regulation of zinc ion transmembrane transport
Any process that stops, prevents, or reduces the frequency, rate or extent of the directed movement of zinc ions (Zn2+) from one side of a membrane to the other.
Identifier: GO:0071583
Synonyms: negative regulation of zinc ion membrane transport
Parent terms: is a regulation of zinc ion transmembrane transport; is a negative regulation of zinc ion transport; is a negative regulation of cation transmembrane transport
Regulates: negatively regulates zinc ion transmembrane transport
Child terms with annotated genes: negative regulation of zinc ion transmembrane import (1)
